# dendritic spine maintenance

Organism: Macaca mulatta
Source: Gene Ontology annotations
Aspect: biological process
Evidence codes: IBA biological aspect of ancestor; IEA electronic annotation

The organization process that preserves a dendritic spine in a stable functional or structural state. A dendritic spine is a specialized protrusion from a neuronal dendrite and is involved in synaptic transmission.

Genes annotated directly (2):
- PICK1 (protein interacting with PRKCA 1): involved in, IBA
- TREM2 (triggering receptor expressed on myeloid cells 2): involved in, IEA

Identifier: GO:0097062
Parent terms: is a cellular component maintenance; is a dendritic spine organization
